Campylomormyrus compressirostris: curated Gene Ontology annotations
Source: UniProt-GOA
Evidence codes: ISS sequence or structural similarity

cell body (cellular component, GO:0044297)
- W5ZMF8 (Skeletal muscle actin): located in, ISS (part of mesenchymal stem cell)

cytoplasm (cellular component, GO:0005737)
- W5ZMF8: located in, ISS (part of mesenchymal stem cell)

filopodium (cellular component, GO:0030175)
- W5ZMF8: located in, ISS (part of mesenchymal stem cell)

lamellipodium (cellular component, GO:0030027)
- W5ZMF8: located in, ISS (part of mesenchymal stem cell)

mesenchyme migration (biological process, GO:0090131)
- W5ZMF8: involved in, ISS

positive regulation of gene expression (biological process, GO:0010628)
- W5ZMF8: involved in, ISS (has input UniProtKB:E1C3A6)
